Organism: Homo sapiens
Source: Harmonizome dataset HMDB Metabolites of Enzymes
Set type: metabolite
Association: protein-metabolite associations by manual literature curation
Measurement: association by literature curation

Genes (34):
APOA1, APOA4, APOA5, APOB, APOC3, APOE, CD36, CEL, CES1, CETP, CPT1A, CPT1B, CPT2, DGAT1, DGAT2, LIPA, LIPC, LIPE, LIPF, LIPG, LPL, MGLL, MOGAT1, MOGAT2, MOGAT3,
MTTP, P4HB, PLB1, PNLIP, PNLIPRP1, PNLIPRP2, PNPLA3, PNPLA4, SLC27A1

Gene set: TG(22:1(13Z)/22:5(4Z,7Z,10Z,13Z,16Z)/22:2(13Z,16Z))
Link: http://www.hmdb.ca/metabolites/HMDB51789
